Set: PMC4603759 F6
Species: Homo sapiens
Database: Enrichr library PFOCR Pathways 2023
Study: PMC4603759
Set type: genes read from a pathway figure of a published paper
Resource: https://pfocr.wikipathways.org/

Genes (9):
- GALT (galactose-1-phosphate uridylyltransferase)
- GCLC (glutamate-cysteine ligase catalytic subunit)
- GPAM (glycerol-3-phosphate acyltransferase, mitochondrial)
- GPAT2 (glycerol-3-phosphate acyltransferase 2, mitochondrial)
- GSS (glutathione synthetase)
- RRM1 (ribonucleotide reductase catalytic subunit M1)
- RRM2 (ribonucleotide reductase regulatory subunit M2)
- RRM2B (ribonucleotide reductase regulatory TP53 inducible subunit M2B)
- UGP2 (UDP-glucose pyrophosphorylase 2)
